Organism: Mus musculus
Source: miEAA, GO Annotations indirect mature

microRNAs (2):
mmu-miR-186-5p mmu-miR-694

microRNA set: fructose transmembrane transport (GO:0015755)
